# BR-4628

Organism: Homo sapiens
Source: Probes & Drugs

Targets (4):
- NR3C1 (nuclear receptor subfamily 3 group C member 1): cellular pActivity 5.26
- AR (androgen receptor): cellular pActivity 5.35
- NR3C2 (nuclear receptor subfamily 3 group C member 2): cellular pActivity 7.55
- PGR (progesterone receptor): cellular pActivity 5.04
